dementia;
Homo sapiens, Harmonizome dataset GAD Gene-Disease Associations

An acquired organic mental disorder with loss of intellectual abilities of sufficient severity to interfere with social or occupational functioning. The dysfunction is multifaceted and involves memory, behavior, personality, judgment, attention, spatial relations, language, abstract thought, and other executive functions. The intellectual decline is usually progressive, and initially spares the level of consciousness. (Experimental Factor Ontology, EFO_0003862)

Set type: disease
Association: gene-disease associations curated from genetic association studies
Measurement: genetic association by data aggregation from genome-wide association and other genetic association studies

Genes (7):
VEGFA, CCL2, ACE, DCUN1D1, MTHFR, SLC6A4, APOE
